anaplastic
Homo sapiens, Harmonizome dataset GeneRIF Biological Term Annotations

Set type: biological term
Association: gene-biological term associations from literature-supported statements describing functions of genes
Measurement: association by literature curation

Genes (198):
PTH1R, MET, MIR146A, CD33, HNF1B, TP53, PDGFRA, MGMT, S1PR1, IL22RA1, MAPK1, TGFB1, CD34, CEBPB, CDC25A, ANPEP, ERBB2, CDKN1B, TNFSF10, JAK3, S100A10, SNCG, MYCN, SNAI2, NES,
OLIG2, GLI3, SHH, HEXB, ETS1, ERCC6, CXCR4, RBL1, NR0B2, RHOB, MAD2L1, FSCN1, CKS1B, BRAF, MIR181A2, FOSL2, ITCH, NOTCH1, TNFRSF8, BCL2L11, CD274, IL21, GNLY, TIMP3, MIR145,
MCL1, MAP3K7, MKI67, PPARG, TWIST1, MTOR, CTNNB1, IDH2, FOXM1, AKT1, TSHR, FN1, EGFR, CD8A, CDH1, RET, TNF, GSTM1, PRF1, MIR135A1, TG, MUM1, UBE2C, PTPN6, KRAS,
MIR155, MIR135B, CLU, TERT, RB1, RIPK1, CAV1, FOXO3, DPP4, PAX5, PTEN, TIMP1, GZMB, CAV3, CCND1, TIA1, SOX2, MYC, COPS5, PTN, MYH9, CD44, MAPK14, FUT8, SERPINA1,
CLDN7, MMP2, CCNA1, PDGFRB, LAMC2, BCL2, TGFB3, NKX2-1, PRKCE, CASP3, NUTM1, CDKN2A, RNF213, BCL6, ELAVL1, ADARB1, SOCS3, HBB, IDH1, ABCG2, MIR96, LGALS3, AURKA, NAPSA, DUSP26,
KIT, FAS, HNF1A, STAT5A, CARS1, FOXA1, EPCAM, CA9, PKM, PRDM1, S1PR3, STMN1, KIF5B, S1PR2, LGALS1, CD99, PEBP1, ENPP2, EZH2, HEXA, POU2F2, BSG, ITGA6, STAT3, TUBB3,
GSTP1, KRT19, BCL3, NFKB1, CSF1R, OTX2, AURKB, FOXP3, PTPRC, TMSB10, MECP2, SPARC, CAV2, SERPINB9, PAX8, PCLAF, MMP9, IRF4, TP53INP1, CDH16, BUB1, SIN3A, MSN, MIR16-1, ZC3HC1,
IL22, IL17A, TMEM184C, TCEAL4, MBD3, NTRK1, ID2, CDC42, NFKB2, EGF, RNASET2, ALK, SLC5A5, MAP3K8, PIK3CA, CD82, SEC31A, PTPRZ1, IL9, NPM1, FLI1, SMAD7, BAG3
